# carboxylic acid biosynthetic process (GO:0046394)

Organism: Danio rerio
Source: FishEnrichr library GO Biological Process 2018
Set type: genes annotated to a Gene Ontology biological process

Genes (10):
akr1a1a, akr1a1b, atp5if1a, atp5if1b, has1, has2, has3, mthfs, rgn, uros
